Organism: Drosophila melanogaster
Source: Alliance of Genome Resources disease annotations
Evidence codes: IEA electronic annotation

Associated genes (29):
- ORF7b: implicated, CEA (PBac{UAS-SARS-CoV-2-ORF7b.HA}unspecified) PMID:37480566; CEA (PBac{UAS-SARS-CoV-2-ORF7b.B}unspecified) PMID:37480566
- nsp6: implicated, CEA (PBac{UAS-SARS-CoV-2-nsp6.HA}unspecified) PMID:37480566; CEA (P{UAS-SARS-CoV-2-nsp6.Z}unspecified) PMID:33766136; CEA (P{UAS-SARS-CoV-2-nsp6.Z}unspecified) PMID:36180527; 4 more
- ORF7a: implicated, CEA (PBac{UAS-SARS-CoV-2-ORF7a.HA}unspecified) PMID:37480566; CEA (PBac{UAS-SARS-CoV-2-ORF7a.B}unspecified) PMID:37480566; CEA (P{UAS-SARS-CoV-2-ORF7a.Z}unspecified) PMID:33766136; 1 more
- ORF6: implicated, CEA (P{UAS-SARS-CoV-2-ORF6.Z}unspecified) PMID:33766136; CEA (P{UAS-SARS-CoV-2-ORF6.Z}unspecified) PMID:36180527; CEA (PBac{UAS-SARS-CoV-2-ORF6.HA}unspecified) PMID:37480566; 2 more
- snoRNA:M (ncRNA): implicated, CEA (PBac{UAS-SARS-CoV-2-M.B}unspecified) PMID:37480566; CEA (PBac{UAS-SARS-CoV-2-M.HA}unspecified) PMID:37480566
- e (ebony): implicated, CEA (PBac{UAS-SARS-CoV-2-E.HA}unspecified) PMID:37480566; CEA (PBac{UAS-SARS-CoV-2-E.B}unspecified) PMID:37480566
- nsp3: implicated, CEA (P{UAS-SARS-CoV-2-nsp3.Z}unspecified) PMID:33766136; CEA (P{UAS-SARS-CoV-2-nsp3.Z}unspecified) PMID:36180527; CEA (P{UAS-SARS-CoV-2-nsp3.C857A}unspecified) PMID:37480566; 4 more
- nsp2: implicated, CEA (PBac{UAS-SARS-CoV-2-nsp2.HA}unspecified) PMID:37905889
- ORF3a: implicated, CEA (PBac{UAS-SARS-CoV-2-ORF3a.Q57H.HA}unspecified) PMID:37480566; CEA (PBac{UAS-SARS-CoV-2-ORF3a.B}unspecified) PMID:37480566; CEA (PBac{UAS-SARS-CoV-2-ORF3a.HA}unspecified) PMID:37480566; 1 more
- tfc (triforce): implicated via orthology, IEA based on CD209 (Hsa)
- lectin-24A (lectin-24A): implicated via orthology, IEA based on CD209 (Hsa)
- lectin-46Cb (lectin-46Cb): implicated via orthology, IEA based on CD209 (Hsa)
- Ance-5 (Ance-5): implicated via orthology, IEA based on ACE (Hsa)
- Myd88 (Myd88): implicated via orthology, IEA based on Myd88 (Mmu)
- CG17124 (uncharacterized protein): implicated via orthology, IEA based on Ppp1r14c (Mmu)
- nsp13: implicated, CEA (PBac{UAS-SARS-CoV-2-nsp13.HA}unspecified) PMID:37480566; CEA (PBac{UAS-SARS-CoV-2-nsp13.B}unspecified) PMID:37480566
- Acer (Angiotensin-converting enzyme-related): implicated via orthology, IEA based on ACE (Hsa), ACE2 (Hsa)
- Ance (Angiotensin converting enzyme): implicated via orthology, IEA based on ACE (Hsa)
- Ance-3 (Ance-3): implicated via orthology, IEA based on ACE (Hsa), ACE2 (Hsa)
- CG14866 (uncharacterized protein): implicated via orthology, IEA based on CD209 (Hsa)
- nsp14: implicated, CEA (PBac{UAS-SARS-CoV-2-nsp14.HA}unspecified) PMID:37480566; CEA (PBac{UAS-SARS-CoV-2-nsp14.B}unspecified) PMID:37480566
- Ance-4 (Ance-4): implicated via orthology, IEA based on ACE (Hsa)
- Egfr (Epidermal growth factor receptor): implicated via orthology, IEA based on Egfr (Mmu)
- Spn28Dc (Serpin 28Dc): implicated via orthology, IEA based on Serpine1 (Mmu)
- nsp5: implicated, CEA (P{UAS-SARS-CoV-2-nsp5.C145A}unspecified) PMID:37480566; CEA (P{UAS-SARS-CoV-2-nsp5.EB}unspecified) PMID:37480566; CEA (PBac{UAS-SARS-CoV-2-nsp5.HA}unspecified) PMID:37480566; 1 more
- lectin-21Cb (lectin-21Cb): marker via orthology, IEA based on Sftpd (Rno)
- nsp15: implicated, CEA (PBac{UAS-SARS-CoV-2-nsp15.B}unspecified) PMID:37480566; CEA (PBac{UAS-SARS-CoV-2-nsp15.HA}unspecified) PMID:37480566
- nsp1: implicated, CEA (PBac{UAS-SARS-CoV-2-nsp1.HA}unspecified) PMID:37480566; CEA (P{UAS-SARS-CoV-2-nsp1.EB}unspecified) PMID:37480566; CEA (PBac{UAS-SARS-CoV-2-nsp1.B}unspecified) PMID:37480566
- Ance-2 (Ance-2): implicated via orthology, IEA based on ACE (Hsa)

Further genes annotated to more specific terms (61):
- Decay (Death executioner caspase related to Apopain/Yama)
- GstT4 (Glutathione S transferase T4)
- Hr96 (Hormone receptor-like in 96)
- Spn38F (Serpin 38F)
- Stat92E (Signal-transducer and activator of transcription protein at 92E)
- conv (convoluted)
- lectin-24Db (lectin-24Db)
- Spn31A (Serpin 31A)
- Spn88Eb (Serpin 88Eb)
- CG11034 (uncharacterized protein)
- CG13950 (uncharacterized protein)
- Spn55B (Serpin 55B)
- Dcp-1 (Death caspase-1)
- fw (furrowed)
- CG11951 (uncharacterized protein)
- ome (omega)
- Mcr (Macroglobulin complement-related)
- CtsL3 (Cathepsin L3)
- Spn28B (Serpin 28B)
- Drice (Death related ICE-like caspase)
- Pvf1 (PDGF- and VEGF-related factor 1)
- if (inflated)
- Tsp (Thrombospondin)
- Spn28Db (Serpin 28Db)
- Tehao (tehao)
- Spn27A (Serpin 27A)
- knk (knickkopf)
- Spn43Aa (Serpin 43Aa)
- GstT2 (Glutathione S transferase T2)
- CtsL4 (Cathepsin L4)
- CG11842 (uncharacterized protein)
- Tl (Toll)
- bnl (branchless)
- glob1 (globin 1)
- CG8888 (uncharacterized protein)
- Btk (Bruton tyrosine kinase)
- superdeath (Suppressor of ER stress-induced death)
- GstT1 (Glutathione S transferase T1)
- Fer3HCH (Ferritin 3 heavy chain homologue)
- CtsL1 (Cathepsin L1)
- SP1029 (SP1029)
- cathD (cathepsin D)
- vri (vrille)
- CtsL2 (Cathepsin L2)
- Toll-9 (Toll-9)
- CG13744 (uncharacterized protein)
- GstT3 (Glutathione S transferase T3)
- nec (necrotic)
- Hasp (Hig-anchoring scaffold protein)
- CG41520 (uncharacterized protein)
- Spn88Ea (Serpin 88Ea)
- CG10104 (uncharacterized protein)
- Spn42Dd (Serpin 42Dd)
- Spn53F (Serpin 53F)
- CG31445 (uncharacterized protein)
- Spn47C (Serpin 47C)
- CG34355 (uncharacterized protein)
- Tsp96F (Tetraspanin 96F)
- Spn28Da (Serpin 28Da)
- up (upheld)
- Spn28F (Serpin 28F)

Disease: Coronavirus infectious disease
A viral infectious disease that has material basis in Coronavirus.
Identifier: DOID:0080599
Synonyms: Coronavirus infection; Coronavirus Infections
Parent terms: is a Coronaviridae Infections
Child terms with annotated genes: COVID-19 (35); Middle East respiratory syndrome (2); long COVID (2); severe acute respiratory syndrome (36)
